# Focal sensory seizure

Organism: Homo sapiens
Source: Human Phenotype Ontology gene annotations

A focal sensory seizure is a type seizure beginning with a subjective sensation.

Genes with this phenotype in their diseases (9):
- ATP1A2 (ATPase Na+/K+ transporting subunit alpha 2): Familial or sporadic hemiplegic migraine (ORPHA:569, very frequent)
- PRRT2 (proline rich transmembrane protein 2): Paroxysmal kinesigenic dyskinesia (ORPHA:98809, frequent); infantile convulsions and choreoathetosis (OMIM:602066, 10/24); Familial or sporadic hemiplegic migraine (ORPHA:569, very frequent)
- KCNJ10 (potassium inwardly rectifying channel subfamily J member 10): Paroxysmal kinesigenic dyskinesia (ORPHA:98809, frequent)
- PI4KA (phosphatidylinositol 4-kinase alpha): Bilateral perisylvian polymicrogyria (ORPHA:98889, occasional)
- KCNA1 (potassium voltage-gated channel subfamily A member 1): Paroxysmal kinesigenic dyskinesia (ORPHA:98809, frequent)
- SRPX2 (sushi repeat containing protein X-linked 2): Bilateral perisylvian polymicrogyria (ORPHA:98889, occasional)
- SCN1A (sodium voltage-gated channel alpha subunit 1): Familial or sporadic hemiplegic migraine (ORPHA:569, very frequent)
- CACNA1A (calcium voltage-gated channel subunit alpha1 A): Familial or sporadic hemiplegic migraine (ORPHA:569, very frequent)
- ADGRG1 (adhesion G protein-coupled receptor G1): Bilateral perisylvian polymicrogyria (ORPHA:98889, occasional)

Further genes annotated to more specific terms (9):
CNTN2, EPM2A, GAL, LGI1, MICAL1, NHLRC1, PCDH19, RELN, TREX1

Identifier: HP:0011157
Synonyms: Focal sensory seizures; Partial sensory seizure; Sensory aura
Parent terms: is a Epileptic aura
Child terms with annotated genes: Focal sensory seizure with auditory features (4); Focal sensory seizure with olfactory features (3); Focal sensory seizure with somatosensory features (1); Focal sensory seizure with visual features (6); Focal aware sensory seizure (4); Focal sensory seizure with vestibular features (3); Focal sensory seizure with cephalic sensation (4)
